cellular response to growth factor stimulus
Canis lupus familiaris, Gene Ontology annotations

Any process that results in a change in state or activity of a cell (in terms of movement, secretion, enzyme production, gene expression, etc.) as a result of a growth factor stimulus.

Identifier: GO:0071363
Parent terms: is a response to growth factor; is a cellular response to endogenous stimulus
Child terms with annotated genes: cellular response to hepatocyte growth factor stimulus (5); cellular response to vascular endothelial growth factor stimulus (25); cellular response to platelet-derived growth factor stimulus (8); neurotrophin signaling pathway (13); cellular response to fibroblast growth factor stimulus (45); cellular response to epidermal growth factor stimulus (18); cellular response to transforming growth factor beta stimulus (68); cellular response to BMP stimulus (50); cellular response to nerve growth factor stimulus (13)
Aspect: biological process
Evidence codes: IBA biological aspect of ancestor; IEA electronic annotation; ISS sequence or structural similarity

Genes annotated directly (2):
- ERBB2 (erb-b2 receptor tyrosine kinase 2): involved in, ISS
- CTNNB1 (catenin beta 1): involved in, IEA; ISS

Genes annotated directly: involved in, IBA; IEA (7):
- TGFBR2 (transforming growth factor beta receptor 2)
- ACVR2B (activin A receptor type 2B)
- BMPR1A (bone morphogenetic protein receptor type 1A)
- ACVR1B (activin A receptor type 1B)
- BMPR2 (bone morphogenetic protein receptor type 2)
- ACVR1 (activin A receptor type 1)
- SPHK1 (sphingosine kinase 1)

Genes annotated directly: involved in, IEA (18):
FGFR1, CPNE3, MAPK7, PLK5, APPL2, DUSP22, SLC4A7, NOS1, BMPR1B, CRKL, RPS6KB1, TGFBR1, ACVR2A, ACVRL1, APPL1, CIB1, ACVR1C, TWF2

Further genes annotated to more specific terms (192):
A0A8I3NHF3, A0A8I3NIL3, A0A8I3S1A4, ADAM9, ADAMTS12, AKT1S1, ANKRD1, ANXA1, ARRB2, ATF2, BAMBI, BDNF, BMP10, BMP2, BMP4, BMP6, BMP7, CDH5, CDKN2B, CEP57, CHRD, CHURC1, CITED1, CITED2, CLDN5,
COL3A1, COL4A2, CXCL13, CXCL8, DAB2IP, DDX5, DLL4, DLX1, DLX3, DLX5, DSTYK, DUSP3, EGR3, ENG, ERN1, FERMT2, FGF1, FGF10, FGF16, FGF17, FGF19, FGF20, FGF21, FGF22, FGF23,
FGF3, FGF4, FGF5, FGF6, FGF8, FGF9, FGFR2, FGFR3, FGFR4, FGFRL1, FLRT1, FLRT2, FLRT3, FLT1, FLT4, FOS, FOXH1, FRS2, FRS3, GAREM1, GAS1, GCNT2, GDF1, GDF11, GDF2,
GDF3, GDF5, GDF6, GDF7, HAP1, HAS2, HEYL, HGF, HIVEP1, HJV, INPP5K, IQGAP1, ITGB1BP1, ITGB5, JUN, KDR, KIDINS220, KL, LEFTY1, LGMN, LOC102152602, LOC119874537, LOC490387, LOC612523, LRRC32,
LTBP3, MAP3K7, MARS1, MED1, MSTN, MTSS2, NDNF, NFKBIZ, NGF, NLK, NOG, NOTCH1, NR3C1, NRP1, NRP2, NTF3, NTF4, NTRK1, NTRK2, NTRK3, NUS1, PDCD4, PDE2A, PDE3A, PDE8A,
PDGFRA, PDGFRB, PDGFRL, PDPK1, PGF, PIK3CD, PLCG1, PRKD2, PXN, RAPGEF2, RELA, RGCC, RGMA, RGMB, SACK1G, SCUBE1, SCUBE2, SCUBE3, SFRP1, SH3GL2, SHCBP1, SHOC2, SMAD1, SMAD2, SMAD3,
SMAD4, SMAD5, SMAD6, SMAD7, SMAD9, SMURF1, SNAI2, SOX9, SPI1, STAT3, STMN2, SYAP1, TBX2, TGFB1, TGFB2, TGFB3, TGFBR3, TLR4, TMEM100, TMEM119, TRIM71, USP15, VEGFA, VEGFB, VEGFC,
VEGFD, VIL1, WASF1, WFIKKN1, WFIKKN2, WNT10A, WNT2, WNT5A, WWOX, ZFP36, ZFP36L1, ZFP36L2, ZFYVE27, ZFYVE9, ZMIZ1, ZPR1, ZYX
